extrinsic component of postsynaptic early endosome membrane
Sus scrofa, Gene Ontology annotations

The component of the postsynaptic early endosome membrane consisting of gene products and protein complexes that are loosely bound to one of its surfaces, but not integrated into the hydrophobic region.

Identifier: GO:0098998
Parent terms: is a extrinsic component of postsynaptic endosome membrane; part of postsynaptic early endosome membrane
Aspect: cellular component
Evidence codes: IBA biological aspect of ancestor

Genes annotated directly (1):
- GRIPAP1 (GRIP1 associated protein 1): is active in, IBA
